# breast disease

Organism: Homo sapiens
Source: Harmonizome dataset DISEASES Text-mining Gene-Disease Association Evidence Scores
Set type: disease
Association: gene-disease associations from automated text-mining of biomedical literature
Measurement: association by text-mining

A thoracic disease that is located_in the breast. (Human Disease Ontology, DOID_3463)

Genes (417):
LTF, CSN1S1, PGR, GH1, AR, ESR1, HP, HPR, GNRH1, PRL, SHBG, ERBB2, LALBA, SUMF2, TLR4, KLK3, LYZ, PIP, SELENOO, FUT2, ALB, CSN2, SELENOM, TLR2, CXCL8,
IL1B, SRY, TNF, LBP, CYP19A1, IGF1, CSN3, CYTH4, OR6C3, BRCA1, CACNA2D1, PGLYRP1, HSD17B1P1, TRH, CXCR1, AOAH, C5AR1, BRCA2, TMEM154, MAST2, DENND2B, GPX5, GPX4, MPO, GPX1,
CAT, DMXL2, LPO, SELL, POMC, MARCHF8, AASS, C4BPA, KDELR1, S100A12, CGNL1, TP53, CTSD, APOD, BTN1A1, PHF6, FN1, SELENOK, SGTB, PLG, TMOD3, NR3C2, MUC1, CD79A, CD4,
PIH2, CXCL3, ARHGEF5, IL6, PDHB, HSD17B3, ACP3, ESR2, SAA1, ITGAM, OSTF1, HSD3B1, PRLR, GUSB, RPL28, GPAM, CFB, STX1A, APEH, SULT2A1, MMD, HSD17B1, HSD17B2, SRD5A2, KCNK2,
CP, CNKSR2, DGAT1, ZNF132, ZNF582, TGFB1, STX2, NFYC, IGFBP3, CXCR2, ITIH4, CTSB, SEMA5A, LY96, AFP, SPG7, ACKR5, FTH1, ACE, NKG7, ACSM1, ALPG, ALPP, ALPL, C3,
NAA15, CCL20, EGFR, KRT5, LDHAL6A, GAPDH, LIPT1, CXCL1, FTL, GCDH, INS, SULT1E1, TSPO, ATP6V1C1, ENAH, PTEN, SEBOX, IRAK1BP1, MBL2, LDHA, KCNJ14, TF, SAMD11, SLPI, IL2,
MT1A, KRT19, UXT, KCTD5, MSRB3, CD82, UAP1, KRT14, TST, CA1, PGLYRP2, HMGA2, MAPK6, GOT2, GML, MIXL1, MYD88, PPP2R5E, GOT1, NUCKS1, SERPINA1, NMRK2, RASSF1, EIF2B2, YWHAZ,
KCNAB2, PTGS2, CHRFAM7A, TLN2, EPN1, MRPS30, S100A7, STK11, SLAMF7, TLR6, CNTN5, GGT1, SERPINH1, ZFY, FHIT, COMT, AKR7A2, LDHB, ITIH5, SEM1, PSAT1, IL1A, SLC7A1, CSH2, LEP,
CRP, NOTCH1, BATF3, SPAG11A, BASP1, STAT5A, SLC27A5, SRA1, PSG9, SIX2, RARS2, CIZ1, GPX3, FCHSD2, GLDN, FASN, HRAS, MFGE8, NFIL3, SPATA7, SPAG11B, TGFB2, ERCC4, EPB41L3, CYP1A1,
CD34, IGFBP1, INHA, DCT, TICAM1, FAM13A, SOD2, RCN1, HELT, SERPINA6, IGF1R, ERH, BACH1, TLR1, CD86, RLN2, TGFA, HSD17B6, PLAU, BCAP31, CDH1, NAT2, NANP, NFYB, MAFF,
FOSL2, CCND1, CCND2, MRPL49, RPS15, GSTP1, GYG1, CXCL2, ARSI, CSH1, DSPP, MAGEA6, F2, STS, PGC, PER2, MUCL1, INSL3, MUC21, ICAM1, ZNF365, MAPK13, LIPA, HMGB3, VPS11,
CCL2, IMMT, HRH2, SDHA, TECR, CYP1B1, NR4A1, FPR1, LHCGR, NDUFA9, NFKBIZ, KRT8, SERPINC1, ARSH, PPP2R2A, RTN1, SLC30A2, TNFRSF10D, MMP9, SDC3, AMH, NF1, SNCG, A2M, PGF,
NRN1, XRCC1, TPH1, MMP2, F3, UBC, MYCL, KRT7, RPS27A, HOXD10, RHCG, MIR197, CLEC2A, UBB, CYP21A2, TAC3, AVP, MLLT1, SRD5A1, P4HTM, BSN, ZFX, CALB2, HDAC8, MLANA,
TACR3, TRPS1, POLK, DCLRE1C, PROKR2, CYP2B6, MIR183, WNT10B, APPL1, CYS1, PLIN2, REN, HSD11B2, MYH11, ETV6, PTGER4, PRMT2, SRM, ATP5F1B, ITGAL, ARR3, MGAM, S100A8, IL4I1, NOD2,
CCL5, PNN, ST8SIA2, ATP1A4, LIM2, TNFAIP6, TGM3, SLC2A6, ABCG2, ANTXR2, RELA, CD2BP2, SORD, NOD1, PPARGC1A, HAP1, SERPINA3, MTRR, PRKCG, MRTFA, GGCT, IL22, TOLLIP, TUBGCP4, TLR9,
RAD51C, BPI, MGST1, CCDC27, DEFA5, HSPD1, CSF2, TMEM245, GATM, HNRNPU, IL17RC, THRSP, ADSL, MIR27B, LIF, INF2, NXN, MIR10A, PLA2G2D, GUK1, IL10, F11, MAP3K7, EPHA4, SELENOS,
FABP4, ACTA1, SLC9A6, NECTIN2, PEG3, TRAF6, GFAP, TLR5, ATF3, NPHS1, PDS5B, ATM, MOGS, TLR10, HNRNPK, PROP1, ZBTB48
